# preretinal fibrosis

Organism: Drosophila melanogaster
Source: Alliance of Genome Resources disease annotations
Evidence codes: IEA electronic annotation

A membrane on the vitreal surface of the retina resulting from the proliferation of one or more of three retinal elements: (1) fibrous astrocytes; (2) fibrocytes; and (3) retinal pigment epithelial cells. Localized epiretinal membranes may occur at the posterior pole of the eye without clinical signs or may cause marked loss of vision as a result of covering, distorting, or detaching the fovea centralis. Epiretinal membranes may cause vascular leakage and secondary retinal edema. In younger individuals some membranes appear to be developmental in origin and occur in otherwise normal eyes. The majority occur in association with retinal holes, ocular concussions, retinal inflammation, or after ocular surgery. (Newell, Ophthalmology: Principles and Concepts, 7th ed, p291)

Associated genes (1):
- Timp (Tissue inhibitor of metalloproteases): marker via orthology, IEA based on TIMP1 (Hsa), TIMP2 (Hsa), TIMP3 (Hsa)

Identifier: DOID:2006
Synonyms: cellophane maculopathy; epiretinal membrane; ERM; macular puckering of retina; macular retinal puckering
Parent terms: is a degeneration of macula and posterior pole
